Phenotype: small molecule transport: decreased (arginine)
Species: Saccharomyces cerevisiae S288C
Database: Saccharomyces Genome Database phenotype annotations
Parent terms: is a small molecule transport: decreased

Genes whose perturbation gives this phenotype (2):
- VSB1 (Vsb1p): null, classical genetics, minimal ammonium, strong reduction in long term uptake of arginine; initial uptake rates are similar to wt PMID:32776922
- YHC3 (amino acid transporter YHC3): null, classical genetics, arginine transport into vacuole PMID:14660799
